Organism: Homo sapiens
Source: Harmonizome dataset Phosphosite Textmining Biological Term Annotations
Set type: biological term
Association: protein-biological term associations by occurrence of biological term in abstracts of publications describing phosphosite on protein
Measurement: association by text-mining

Genes (90):
ABCB1, ADRB2, AQP2, ARPC5, ATP2B2, BDKRB2, C5AR1, CALD1, CAMKK2, CASQ1, CASQ2, CD44, CDCA8, CDK4, CDK6, CDK9, CDKN1B, CENPA, CHRNA7, CHRNB1, CLEC1B, CSK, CSNK2A1, CSNK2A2, DNM1,
DNM2, EEF2, EEF2K, EPHA4, EPHA8, FLOT2, FOXO4, GABRB1, GABRG2, GRK5, GSTP1, HCK, HCLS1, HEXIM1, HSPB1, INSR, ITGA4, ITPR1, KCNK2, KCNMA1, KLRF1, KRT20, LASP1, LIPE, LRRK2,
LYN, MAP2K1, MAPT, MSN, MTMR2, MYLK, NHERF1, PDE5A, PEA15, PGR, PIK3R1, PLIN1, PPP1R14A, PPP1R1B, PPP1R9B, PRL, PSMA3, RAF1, RGS9, RHO, RPS6, RYR2, SDC4, SLC12A2, SLC4A4,
SLC6A3, SPTBN1, STMN1, SYN1, TACSTD2, TH, THOP1, TNNI3, TP53, TPH2, TPPP, USP8, VIM, VTN, WASF1

Set: stoichiometry
